regulation of heart rate
Homo sapiens, Gene Ontology annotations

Any process that modulates the frequency or rate of heart contraction.

Identifier: GO:0002027
Synonyms: cardiac chronotropy; regulation of heart contraction rate; regulation of rate of heart contraction
Parent terms: is a regulation of heart contraction; is a regulation of biological quality
Child terms with annotated genes: regulation of heart rate by chemical signal (6); negative regulation of heart rate (12); positive regulation of heart rate (24); regulation of heart rate by cardiac conduction (42)
Aspect: biological process
Evidence codes: IDA direct assay; IEA electronic annotation; IGI genetic interaction; IMP mutant phenotype; ISS sequence or structural similarity; TAS traceable author statement

Genes annotated directly (26):
- RYR2 (ryanodine receptor 2): involved in, IMP PMID:11159936; IMP PMID:12919952; IMP PMID:15197150; IEA
- CALM3 (calmodulin 3): involved in, IMP PMID:23040497; IEA
- DRD2 (dopamine receptor D2): involved in, ISS
- ANK2 (ankyrin 2): involved in, IMP PMID:18832177
- PRKACA (protein kinase cAMP-activated catalytic subunit alpha): involved in, TAS PMID:23507255
- SLC8A1 (solute carrier family 8 member A1): involved in, ISS
- SNTA1 (syntrophin alpha 1): involved in, IMP PMID:18591664
- HCN4 (hyperpolarization activated cyclic nucleotide gated potassium channel 4): involved in, IMP PMID:16407510
- SCN5A (sodium voltage-gated channel alpha subunit 5): involved in, IMP PMID:10471492; IMP PMID:18065446; IMP PMID:18616619; IMP PMID:21895525; 5 more
- PDE4D (phosphodiesterase 4D): involved in, ISS PMID:16213210
- POPDC2 (popeye domain cAMP effector 2): involved in, IMP PMID:40409267; ISS
- CAV3 (caveolin 3): involved in, IMP PMID:17060380
- CALM2 (calmodulin 2): involved in, IMP PMID:23040497; IEA
- CALM1 (calmodulin 1): involved in, IMP PMID:23040497; IEA
- SHOX2 (SHOX homeobox 2): acts upstream of, ISS
- MYH6 (myosin heavy chain 6): involved in, IDA PMID:15621050
- DMD (dystrophin): involved in, IMP PMID:19027585; IEA
- GPD1L (glycerol-3-phosphate dehydrogenase 1 like): involved in, IMP PMID:17967977; IMP PMID:19666841
- MYH7 (myosin heavy chain 7): involved in, IDA PMID:15621050
- RANGRF (RAN guanine nucleotide release factor): involved in, TAS PMID:21621375
- SCN10A (sodium voltage-gated channel alpha subunit 10): involved in, IMP PMID:20062061; IMP PMID:21041692; IEA
- TNNI3K (TNNI3 interacting kinase): involved in, IGI with UniProtKB:Q5GIG6 PMID:23236294; IMP PMID:24925317; IEA
- MIR328 (microRNA 328): involved in, ISS
- CASQ2 (calsequestrin 2): involved in, IMP PMID:15485681; IMP PMID:16601229; IMP PMID:16908766; IEA
- HRC (histidine rich calcium binding protein): involved in, IMP (occurs in cardiac ventricle) PMID:18617481
- TMEM161B (transmembrane protein 161B): involved in, ISS; IEA

Genes annotated directly: involved in, IEA (6):
- EDNRA (endothelin receptor type A)
- EDNRB (endothelin receptor type B)
- KCNQ1 (potassium voltage-gated channel subfamily Q member 1)
- MC3R (melanocortin 3 receptor)
- OXT (oxytocin/neurophysin I prepropeptide)
- SLC1A1 (solute carrier family 1 member 1)

Further genes annotated to more specific terms (70):
- KCNJ2 (potassium inwardly rectifying channel subfamily J member 2)
- KCNJ3 (potassium inwardly rectifying channel subfamily J member 3)
- KCNE1 (potassium voltage-gated channel subfamily E regulatory subunit 1)
- SRI (sorcin)
- ACE (angiotensin I converting enzyme)
- CAV1 (caveolin 1)
- SCN3B (sodium voltage-gated channel beta subunit 3)
- BIN1 (bridging integrator 1)
- MIR1-1 (microRNA 1-1)
- KCNE4 (potassium voltage-gated channel subfamily E regulatory subunit 4)
- GJD3 (gap junction protein delta 3)
- SCN1B (sodium voltage-gated channel beta subunit 1)
- JUP (junction plakoglobin)
- KCNE3 (potassium voltage-gated channel subfamily E regulatory subunit 3)
- DSC2 (desmocollin 2)
- CACNA1G (calcium voltage-gated channel subunit alpha1 G)
- EDN1 (endothelin 1)
- YWHAE (tyrosine 3-monooxygenase/tryptophan 5-monooxygenase activation protein epsilon)
- NPFF (neuropeptide FF-amide peptide precursor)
- ADM (adrenomedullin)
- CACNA1D (calcium voltage-gated channel subunit alpha1 D)
- TAC1 (tachykinin precursor 1)
- ADM2 (adrenomedullin 2)
- PTPN1 (protein tyrosine phosphatase non-receptor type 1)
- KCNE5 (potassium voltage-gated channel subfamily E regulatory subunit 5)
- KCNJ5 (potassium inwardly rectifying channel subfamily J member 5)
- NPPA (natriuretic peptide A)
- SCN2B (sodium voltage-gated channel beta subunit 2)
- SCN4B (sodium voltage-gated channel beta subunit 4)
- ISL1 (ISL LIM homeobox 1)
- RGS4 (regulator of G protein signaling 4)
- DSP (desmoplakin)
- DSG2 (desmoglein 2)
- PKP2 (plakophilin 2)
- FKBP1B (FKBP prolyl isomerase 1B)
- EDN3 (endothelin 3)
- EDN2 (endothelin 2)
- CACNA1C (calcium voltage-gated channel subunit alpha1 C)
- KCNE2 (potassium voltage-gated channel subfamily E regulatory subunit 2)
- KCNH6 (potassium voltage-gated channel subfamily H member 6)
- KCNA5 (potassium voltage-gated channel subfamily A member 5)
- TNF (tumor necrosis factor)
- TRPM4 (transient receptor potential cation channel subfamily M member 4)
- CTNNA3 (catenin alpha 3)
- HCN1 (hyperpolarization activated cyclic nucleotide gated potassium channel 1)
- HCN3 (hyperpolarization activated cyclic nucleotide gated potassium channel 3)
- KCND3 (potassium voltage-gated channel subfamily D member 3)
- KCNH2 (potassium voltage-gated channel subfamily H member 2)
- ADRB1 (adrenoceptor beta 1)
- CARTPT (CART prepropeptide)
- TPM1 (tropomyosin 1)
- AVPR1A (arginine vasopressin receptor 1A)
- MIR26A1 (microRNA 26a-1)
- RNLS (renalase, FAD dependent amine oxidase)
- PLN (phospholamban)
- CACNB2 (calcium voltage-gated channel auxiliary subunit beta 2)
- NMU (neuromedin U)
- SPTBN4 (spectrin beta, non-erythrocytic 4)
- SRC (SRC proto-oncogene, non-receptor tyrosine kinase)
- AKAP9 (A-kinase anchoring protein 9)
- GCH1 (GTP cyclohydrolase 1)
- NOS1AP (nitric oxide synthase 1 adaptor protein)
- CAMK2D (calcium/calmodulin dependent protein kinase II delta)
- MIR133A1 (microRNA 133a-1)
- ADM5 (adrenomedullin 5 (putative))
- AGTR2 (angiotensin II receptor type 2)
- CACNA2D1 (calcium voltage-gated channel auxiliary subunit alpha2delta 1)
- SPX (spexin hormone)
- ATP2A2 (ATPase sarcoplasmic/endoplasmic reticulum Ca2+ transporting 2)
- TACR3 (tachykinin receptor 3)
